# regulation of fatty acid biosynthetic process

Organism: Macaca mulatta
Source: Gene Ontology annotations
Aspect: biological process
Evidence codes: IEA electronic annotation

Any process that modulates the frequency, rate or extent of the chemical reactions and pathways resulting in the formation of fatty acids, any of the aliphatic monocarboxylic acids that can be liberated by hydrolysis from naturally occurring fats and oils.

Genes annotated directly (3):
- EIF6 (eukaryotic translation initiation factor 6): involved in, IEA
- GIP (gastric inhibitory polypeptide): involved in, IEA
- PDK4 (pyruvate dehydrogenase kinase 4): involved in, IEA

Further genes annotated to more specific terms (35):
ABCD1, ABCD2, ACADVL, ANGPTL4, APOA4, APOA5, APOC1, BRCA1, CD74, COP1, DCAF5, ELOVL5, ERLIN1, ERLIN2, FABP5, IL1B, KAT2B, KIF12, KLHL25, LPGAT1, MID1IP1, MLXIPL, NR1H2, NR1H3, PIBF1,
PLA2G3, PLAA, PLPBP, PTGS2, SIRT1, SIRT2, SLC45A3, TRIB3, UBR4, WDTC1

Identifier: GO:0042304
Synonyms: regulation of fatty acid anabolism; regulation of fatty acid biosynthesis; regulation of fatty acid formation; regulation of fatty acid synthesis
Parent terms: is a regulation of fatty acid metabolic process; is a regulation of lipid biosynthetic process
Regulates: regulates fatty acid biosynthetic process
Child terms with annotated genes: negative regulation of fatty acid biosynthetic process (16); positive regulation of fatty acid biosynthetic process (18); regulation of unsaturated fatty acid biosynthetic process (10)
